Organism: Homo sapiens
Source: Harmonizome dataset GO Molecular Function Annotations 2015
Set type: molecular function

Genes (17):
SDHB, SQOR, HHIP, AOC3, HHIPL2, NDUFS2, DHODH, VKORC1, CBR4, SDHD, AOC2, TP53I3, ETFDH, AOC1, NDUFS7, HHIPL1, VKORC1L1

Gene list: quinone binding
Interacting selectively and non-covalently with a quinone, any member of a class of diketones derivable from aromatic compounds by conversion of two CH groups into CO groups with any necessary rearrangement of double bonds. (Gene Ontology, GO_0048038)
Link: http://amigo.geneontology.org/amigo/term/GO:0048038
